Phenotype: increased serine level
Species: Mus musculus
Database: Mouse Genome Informatics, Mammalian Phenotype annotations of single-gene genotypes
Description: increase in the amount of serine, 2-amino-3-hydroxypropanoic acid, a non-essential alpha-amino acid that is alanine substituted at position 3 by a hydroxy group
Identifier: MP:0030691
Parent terms: is a increased amino acid level; is a abnormal serine level
Child terms with annotated genes: increased circulating serine level (1)

Genes whose perturbation gives this phenotype (6):
- Aldh1l1 (aldehyde dehydrogenase 1 family, member L1): Aldh1l1<tm1a(KOMP)Wtsi>/Aldh1l1<tm1a(KOMP)Wtsi> PMID:31624291
- Aldh7a1 (aldehyde dehydrogenase family 7, member A1): Aldh7a1<tm1d(EUCOMM)Hmgu>/Aldh7a1<tm1d(EUCOMM)Hmgu> PMID:32969477
- Dao (D-amino acid oxidase): Dao<tm1Ttsu>/Dao<tm1Ttsu> PMID:22837388
- Pdxp (pyridoxal (pyridoxine, vitamin B6) phosphatase): Pdxp<tm1.2Ango>/Pdxp<tm1.2Ango> PMID:30327125
- Slc25a32 (solute carrier family 25, member 32): Slc25a32<em2Liliu>/Slc25a32<em2Liliu> PMID:35727412; Slc25a32<em3Liliu>/Slc25a32<em3Liliu> PMID:35727412
- Srr (serine racemase): Srr<rgsc1872>/Srr<rgsc1872> PMID:19483194
